Organism: Danio rerio
Source: Alliance of Genome Resources disease annotations
Evidence codes: IEA electronic annotation

Associated genes (2):
- pafah1b1b (platelet-activating factor acetylhydrolase 1b, regulatory subunit 1b): implicated via orthology, IEA based on PAFAH1B1 (Hsa)
- pafah1b1a (platelet-activating factor acetylhydrolase 1b, regulatory subunit 1a): implicated via orthology, IEA based on PAFAH1B1 (Hsa)

Disease: lissencephaly 1
A lissencephaly characterized by an abnormally thick cortex, reduced or abnormal lamination, and diffuse neuronal heterotopia that has material basis in heterozygous mutation in the PAFAH1B1 gene on chromosome 17p13.3.
Identifier: DOID:0112237
Synonyms: ILS; LIS1; LISSENCEPHALY, CLASSIC; LISSENCEPHALY DUE TO LIS1 MUTATION; LISSENCEPHALY SEQUENCE, ISOLATED; PAFAH1B1-related lissencephaly
Parent terms: is a lissencephaly; is a autosomal dominant disease
